Organism: Homo sapiens
Source: Harmonizome dataset Pathway Commons Protein-Protein Interactions
Set type: interacting protein
Association: protein-protein associations from low-throughput or high-throughput protein-protein interaction data
Measurement: association by data aggregation

Genes (61):
- ACTN2 (actinin alpha 2)
- AKAP9 (A-kinase anchoring protein 9)
- ANAPC2 (anaphase promoting complex subunit 2)
- AP2A1 (adaptor related protein complex 2 subunit alpha 1)
- AP2A2 (adaptor related protein complex 2 subunit alpha 2)
- AP2B1 (adaptor related protein complex 2 subunit beta 1)
- AP2M1 (adaptor related protein complex 2 subunit mu 1)
- AP2S1 (adaptor related protein complex 2 subunit sigma 1)
- CACNG2 (calcium voltage-gated channel auxiliary subunit gamma 2)
- CACNG5 (calcium voltage-gated channel auxiliary subunit gamma 5)
- CAMK2A (calcium/calmodulin dependent protein kinase II alpha)
- CAMK2B (calcium/calmodulin dependent protein kinase II beta)
- CAMK2D (calcium/calmodulin dependent protein kinase II delta)
- CAMK2G (calcium/calmodulin dependent protein kinase II gamma)
- CANX (calnexin)
- CASP8 (caspase 8)
- CXCR2 (C-X-C motif chemokine receptor 2)
- DLG1 (discs large MAGUK scaffold protein 1)
- DLG4 (discs large MAGUK scaffold protein 4)
- DRD2 (dopamine receptor D2)
- EPB41L1 (erythrocyte membrane protein band 4.1 like 1)
- EPB41L2 (erythrocyte membrane protein band 4.1 like 2)
- FGA (fibrinogen alpha chain)
- FGB (fibrinogen beta chain)
- FGG (fibrinogen gamma chain)
- FZR1 (fizzy and cell division cycle 20 related 1)
- GRIA2 (glutamate ionotropic receptor AMPA type subunit 2)
- GRIA4 (glutamate ionotropic receptor AMPA type subunit 4)
- GRID2 (glutamate ionotropic receptor delta type subunit 2)
- GRIK2 (glutamate ionotropic receptor kainate type subunit 2)
- GRIN1 (glutamate ionotropic receptor NMDA type subunit 1)
- GRIN2A (glutamate ionotropic receptor NMDA type subunit 2A)
- GRIN2B (glutamate ionotropic receptor NMDA type subunit 2B)
- GRIN2C (glutamate ionotropic receptor NMDA type subunit 2C)
- GRIN2D (glutamate ionotropic receptor NMDA type subunit 2D)
- GRIP1 (glutamate receptor interacting protein 1)
- GRIPAP1 (GRIP1 associated protein 1)
- HOMER1 (homer scaffold protein 1)
- HSPA5 (heat shock protein family A (Hsp70) member 5)
- ITGA1 (integrin subunit alpha 1)
- ITGA10 (integrin subunit alpha 10)
- ITGA11 (integrin subunit alpha 11)
- ITGA2 (integrin subunit alpha 2)
- ITGAD (integrin subunit alpha D)
- ITGB1 (integrin subunit beta 1)
- ITGB2 (integrin subunit beta 2)
- MYO5A (myosin VA)
- NEDD4 (NEDD4 E3 ubiquitin protein ligase)
- NEFL (neurofilament light chain)
- PICK1 (protein interacting with PRKCA 1)
- PPP1CA (protein phosphatase 1 catalytic subunit alpha)
- PRKACA (protein kinase cAMP-activated catalytic subunit alpha)
- PRKCA (protein kinase C alpha)
- PRKCB (protein kinase C beta)
- PRKCG (protein kinase C gamma)
- RAB11A (RAB11A, member RAS oncogene family)
- SDCBP (syndecan binding protein)
- SQSTM1 (sequestosome 1)
- TANC1 (tetratricopeptide repeat, ankyrin repeat and coiled-coil containing 1)
- TRPC1 (transient receptor potential cation channel subfamily C member 1)
- UBC (ubiquitin C)

Gene list: GRIA1
glutamate receptor, ionotropic, AMPA 1. Glutamate receptors are the predominant excitatory neurotransmitter receptors in the mammalian brain and are activated in a variety of normal neurophysiologic processes. These receptors are heteromeric protein complexes with multiple subunits, each possessing transmembrane regions, and all arranged to form a ligand-gated ion channel. The classification of glutamate receptors is based on their activation by different pharmacologic agonists. This gene belongs to a family of alpha-amino-3-hydroxy-5-methyl-4-isoxazole propionate (AMPA) receptors. Alternatively spliced transcript variants encoding different isoforms have been found for this gene. [provided by RefSeq, Jul 2008] (NCBI Entrez Gene Database, 2890)
Link: http://www.ncbi.nlm.nih.gov/gene/2890
